# inositol hexakisphosphate 3-phosphatase activity

Organism: Escherichia coli K-12
Source: Gene Ontology annotations
Aspect: molecular function
Evidence codes: IDA direct assay

Catalysis of the reaction: myo-inositol hexakisphosphate + H2O = D-myo-inositol 1,2,4,5,6-pentakisphosphate + phosphate.

Genes annotated directly (1):
- agp (glucose-1-phosphatase): enables, IDA PMID:12455612

Identifier: GO:0016158
Synonyms: 3-phytase activity; myo-inositol-hexaphosphate 3-phosphohydrolase activity; phytate 3-phosphatase activity
Parent terms: is a inositol hexakisphosphate phosphatase activity
